EPI-2698-1 (APBB1IP)
Homo sapiens, Harmonizome dataset NURSA Protein Complexes

Set type: protein complex
Association: protein-protein complex associations by identification of protein in complex recovered using IP-MS
Measurement: protein complex by immuno-precipitation followed by mass spectrometry

Genes (86):
ZRANB2, MYH9, RPS14, ARF5, TARDBP, HSP90AB1, BCAS2, RPL11, NPM1, POLR1E, EDEM2, MKI67, SNU13, MPEG1, RUVBL2, PCBP1, RFC3, H2AZ2, HSPA1A, UBC, HSPA1L, RPLP1, PRKCI, HSPB1, LRRFIP1,
HSPA8, CCP110, PTPN12, HRNR, RAB11A, HELZ2, EEF1A1, TRIP13, HNRNPK, VIM, LRRC8B, RPL7, LAD1, LMNA, POLDIP3, PDXDC1, EXOSC10, GTF2I, FHL3, ACTL6A, RPL13, TNPO2, LLGL1, HSPA5, TRIM28,
NUMA1, RAB37, MPO, UBQLN1, PKN1, MAD1L1, EIF4A1, PCMT1, FLNA, RPL31, TOP2A, ERAL1, RPL12, DDX39A, PRPF19, TUBA1C, PALLD, DDX56, METTL3, ACTG1, DNM2, SRP9, BORCS5, HNRNPU, ARL17B,
RPL30, CD101, DTD1, RBM26, TOP2B, TUBB, ADAM10, JUP, TBL3, SUPT20H, PTBP3
